Organism: Homo sapiens
Source: Harmonizome dataset DisGeNET Gene-Disease Associations
Set type: disease
Association: gene-disease associations curated from genetic association studies
Measurement: genetic association by data aggregation from genome-wide association and other genetic association studies

Genes (33):
LGR5 KRT20 TPT1 CD8A CD24 POTEF SOX2 PITX1 RTRAF TIMP1 FOXD1 C1QBP TP53 MAPK3 ING2 AQP3 CDX1 ATOH1 CDX2 NR0B2 CTNNB1 MUC2 VIL1 MMP9 EIF2B5
SERPINB5 REG4 CRP REM1 LIAT1 BAAT GSTM1 ACTB

Set: Intestinal Metaplasia Of Gastric Mucosa
Link: https://www.disgenet.org/browser/0/1/0/C0267187
